Organism: Homo sapiens
Source: MSigDB 2026.2.Hs, GO biological process

Members (9):
- ASAH1 (N-acylsphingosine amidohydrolase 1)
- ENPP7 (ectonucleotide pyrophosphatase/phosphodiesterase 7)
- PRKCD (protein kinase C delta)
- PSAP (prosaposin)
- SMPD1 (sphingomyelin phosphodiesterase 1)
- SMPD2 (sphingomyelin phosphodiesterase 2)
- SMPD3 (sphingomyelin phosphodiesterase 3)
- SMPD4 (sphingomyelin phosphodiesterase 4)
- SMPDL3B (sphingomyelin phosphodiesterase acid like 3B)

Gene set: GOBP_SPHINGOMYELIN_CATABOLIC_PROCESS
sphingomyelin catabolic process
Exact source: GO:0006685
